Organism: Mus musculus
Source: Alliance of Genome Resources curated wild-type expression
Aspect: anatomical structure
Further genes annotated only to more specific terms: 15498

Genes expressed here (313):
- Inhbc: (TS28, RNase protection) PMID:10913194
- Mmp2: (TS27, northern) PMID:8743942
- Col1a1: (TS27, northern) PMID:6308457
- Dach2: (TS27, northern) PMID:11287190
- Znhit2: (TS28, RNA in situ) PMID:10602999
- Cry1: (TS27, RT-PCR) PMID:20352049
- Mymk: (TS27, knock-in reporter) PMID:23868259
- Dct: (TS27, RNA in situ) PMID:1280558
- Slc10a7: (TS27, RNA in situ) PMID:30082715
- Cd300lf: (TS28, RT-PCR) PMID:33927296
- Elp4: (TS28, northern) PMID:11889558
- Pof1b: (TS28, northern) PMID:17123869
- Smn1: (TS28, RT-PCR) PMID:9070939
- Itgb3: (TS28, RT-PCR) PMID:33927296
- Lrp4: (TS28, northern) PMID:16517118
- S100a8: (TS27, RT-PCR) PMID:15069704
- Rfng: (TS28, northern) PMID:9187150
- Adnp2: (TS27, RT-PCR) PMID:18179478
- Slc39a8: (TS27, RT-PCR) PMID:22563477
- Clic1: (TS28, western) PMID:32097463
- Tgfb3: (TS27, northern) PMID:2015789
- Dlg1: (TS28, RT-PCR) PMID:17435047
- Foxn1: (TS27, RT-PCR) PMID:7969402
- Abca1: (TS27, northern) PMID:8617198
- Zfp92: (TS27, RT-PCR) PMID:8828036
- Kcnj15: (TS28, northern) PMID:10906485
- Foxa3: (TS27, RNase protection) PMID:8034310
- Bmp8a: (TS28, northern) PMID:1460021
- Clock: (TS27, RT-PCR) PMID:20352049
- Sulf1: (TS28, RT-PCR) PMID:40096611
- Tnni1: (TS27, northern) PMID:7720708
- Fbn2: (TS28, RT-PCR) PMID:40096611
- Dkk1: (TS27, RT-PCR) PMID:10495270
- Tyrp1: (TS27, RNA in situ) PMID:1280558
- Hdac1: (TS27, western) PMID:12032080
- Casd1 (CAS1 domain containing 1): (TS28, RT-PCR) PMID:12840045
- Lrp1: (TS27, northern) PMID:7514554
- Rrp15: (TS27, RNA in situ) PMID:17163456
- Myl1: (TS27, northern) PMID:7720708
- Limk2: (TS28, RT-PCR) PMID:9425257
- Apln: (TS28, RT-PCR) PMID:40096611
- Myo15a: (TS27, RT-PCR) PMID:9703981
- Med24: (TS27, northern) PMID:12093747
- Slc46a2: (TS27, RT-PCR) PMID:10706709
- Map1b: (TS28, western) PMID:11085878
- Cux1: (TS27, northern) PMID:7910552
- Abca7: (TS27, northern) PMID:11435699
- Hdac3: (TS27, western) PMID:12032080
- Agtr2: (TS27, northern) PMID:7728985
- Mir125b-2: (TS27, northern) PMID:16247770
- Arsi: (TS28, RT-PCR) PMID:40096611
- Atp1b1: (TS27, RT-PCR) PMID:14656723
- Tacc3: (TS27, northern) PMID:11025203
- Plag1: (TS28, northern) PMID:15606491; (TS27, northern) PMID:15606491
- Emp1: (TS27, RT-PCR) PMID:15069704
- Alox12b: (TS28, northern) PMID:9837935; (TS27, northern) PMID:9837935
- Epo: (TS27, RT-PCR) PMID:9108390
- Numbl: (TS27, RNase protection) PMID:9169836
- Vps26a: (TS28, northern) PMID:1638986
- Eln: (TS27, RNase protection) PMID:15900406
- A2m: (TS27, northern) PMID:7514554
- Bysl: (TS28, immunohistochemistry) PMID:17055491
- Vgll2: (TS27, northern) PMID:14516696
- Tgm3: (TS27, RT-PCR) PMID:15740639
- Frem2: (TS27, RT-PCR) PMID:17462874
- Hoxc8: (TS27, northern) PMID:3007994
- Cyp3a11: (TS28, RT-PCR) PMID:27904043
- Tgfb2: (TS27, northern) PMID:2015789
- Frem3: (TS27, RT-PCR) PMID:17462874
- Hdac2: (TS27, western) PMID:12032080
- Hint3 (histidine triad nucleotide binding protein 3): (TS28, RT-PCR) PMID:12748294
- Ubr2: (TS28, northern) PMID:10805755
- Plac1: (TS27, northern) PMID:10995572
- Ap4e1: (TS28, western) PMID:31142229
- Mapk6 (mitogen-activated protein kinase 6): (TS27, western) PMID:10657254; (TS27, northern) PMID:10657254
- Alkbh8: (TS27, RT-PCR) PMID:39280612
- Piezo1: (TS27, RT-PCR) PMID:23479567
- Gipc1 (GIPC PDZ domain containing family, member 1): (TS28, northern) PMID:10318831
- Kcnq1: (TS28, RT-PCR) PMID:9799609
- Vwa8: (TS27, RT-PCR) PMID:29660410
- Alb: (TS28, RT-PCR) PMID:27904043
- Mmp8: (TS27, northern) PMID:9727011
- Mug1: (TS27, northern) PMID:7514554
- Map7: (TS28, RT-PCR) PMID:9745708
- Ybx1: (TS27, western) PMID:16954378
- Scarf1: (TS28, RT-PCR) PMID:33927296
- Esrrb: (TS27, northern) PMID:8652414
- Nsdhl: (TS27, RNA in situ) PMID:21129721
- Lfng: (TS28, northern) PMID:9187150
- Flt4: (TS27, RNase protection) PMID:7724599
- Kremen1: (TS27, RT-PCR) PMID:12421700
- Mcoln1: (TS27, RNA in situ) PMID:25521295
- Tgm2: (TS27, immunohistochemistry) PMID:23896968
- Arhgef10: (TS28, northern) PMID:14508709
- Igsf10: (TS28, RT-PCR) PMID:40096611
- Postn: (TS27, northern) PMID:15907457
- Esm1: (TS28, RT-PCR) PMID:40096611
- Mir125b-1: (TS27, northern) PMID:16247770
- Stab1: (TS27, northern) PMID:15907457; (TS28, RT-PCR) PMID:33927296
- Rapgef1: (TS28, northern) PMID:12466202
- Mks1: (TS28, RT-PCR) PMID:19776033
- D430041D05Rik: (TS28, northern) PMID:10568747
- Adgrb1: (TS28, RT-PCR) PMID:33927296
- Uri1 (URI1, prefoldin-like chaperone): (TS27, northern) PMID:9878255
- Rtca: (TS28, RT-PCR) PMID:25961792
- Sdc1 (syndecan 1): (TS28, northern) PMID:10373479
- Id1: (TS28, RNase protection) PMID:8405673
- Foxa1: (TS27, RNase protection) PMID:8034310
- Resp18: (TS28, RT-PCR) PMID:21104147
- Lhx4 (LIM homeobox protein 4): (TS27, northern) PMID:7913017
- Abcb7: (TS27, northern) PMID:9143506
- Cdk11b: (TS27, northern) PMID:2069872
- Nid2: (TS28, RT-PCR) PMID:40096611
- Pknox1: (TS28, northern) PMID:10381567
- Tbata: (TS27, RT-PCR) PMID:11196687
- Foxa2: (TS27, RNase protection) PMID:8034310; (TS28, RT-PCR) PMID:27904043
- Fat1: (TS28, RT-PCR) PMID:10741417
- Dmrt1: (TS27, RT-PCR) PMID:17141192; (TS28, RT-PCR) PMID:17141192
- Adamts10: (TS28, RT-PCR) PMID:30201140
- Cstb (cystatin B): (TS27, RT-PCR) PMID:15069704
- Igdcc3: (TS27, RT-PCR) PMID:11486040
- Mfng: (TS28, northern) PMID:9187150
- Bex2: (TS28, northern) PMID:10072429
- Tenm3: (TS28, RT-PCR) PMID:17803360
- Cd93: (TS28, RT-PCR) PMID:33927296
- Spz1: (TS27, northern) PMID:11165476
- Terf2ip: (TS28, western) PMID:20622870
- Pik3ca: (TS28, northern) PMID:10196176
- Ephb4: (TS28, northern) PMID:7478528; (TS27, northern) PMID:7478528
- Ube2b: (TS28, northern) PMID:10805755
- Cab39: (TS28, western) PMID:8418809
- Cyp1b1: (TS27, western) PMID:17325023
- Tnfrsf19: (TS28, RT-PCR) PMID:18689798
- Vgll3: (TS27, northern) PMID:19118645
- Mirlet7c-1: (TS27, northern) PMID:16247770
- Timp1: (TS28, RT-PCR) PMID:40096611
- Frem1: (TS27, RT-PCR) PMID:17462874
- Gsc2: (TS27, RT-PCR) PMID:9598346
- Bex3: (TS28, northern) PMID:10072429
- Edn2 (endothelin 2): (TS27, RT-PCR) PMID:10194519
- Chd8: (TS27, western) PMID:15367660
- Slit3: (TS27, RT-PCR) PMID:14550534
- Itgav: (TS28, RT-PCR) PMID:33927296
- Ptx3: (TS28, RT-PCR) PMID:40096611
- Ephb3: (TS27, northern) PMID:7478528; (TS28, northern) PMID:7478528
- Fap (fibroblast activation protein): (TS27, RT-PCR) PMID:9139873
- Emilin2: (TS28, RT-PCR) PMID:40096611
- Atp1b4: (TS27, RT-PCR) PMID:14656723
- Lasp1 (LIM and SH3 protein 1): (TS27, northern) PMID:9511759
- Mid1: (TS28, northern) PMID:9722948
- Atf2: (TS28, RT-PCR) PMID:8538792
- Zrsr2-ps1: (TS28, RT-PCR) PMID:7870588
- Bmp7: (TS27, northern) PMID:1715687
- Zfp326: (TS27, northern) PMID:10798446
- Grb10: (TS28, RT-PCR) PMID:12595547
- Ap4b1: (TS28, western) PMID:31142229
- Suv39h2: (TS28, northern) PMID:11094092; (TS27, northern) PMID:11094092
- Gja1: (TS27, nuclease S1) PMID:2060697
- Arg1: (TS27, RNA in situ) PMID:12049781
- Ehd4: (TS27, western) PMID:26884322
- Cd14: (TS28, RT-PCR) PMID:33927296
- Bmpr1b: (TS27, RT-PCR) PMID:10631182
- Gdap5: (TS28, northern) PMID:10217254
- Rcor2: (TS28, RT-PCR) PMID:11578870
- Hpx: (TS28, northern) PMID:8579576
- Sfrp2: (TS28, RT-PCR) PMID:40096611
- Smad9: (TS28, RT-PCR) PMID:15899870
- Bmal1: (TS27, RT-PCR) PMID:20352049
- Ppm1d: (TS28, northern) PMID:10756097
- Afp: (TS28, RT-PCR) PMID:27904043
- Bcar1: (TS28, western) PMID:20623582
- Hint1: (TS28, RT-PCR) PMID:12748294
- Myod1: (TS27, RT-PCR) PMID:20458750; (TS27, northern) PMID:7720708; 1 more
- Gjd4: (TS27, northern) PMID:15466892; (TS27, RT-PCR) PMID:15466892
- Riox2: (TS27, western) PMID:39587091
- Cracd: (TS27, RT-PCR) PMID:31234534
- Furin: (TS27, RNA in situ) PMID:18664504; (TS28, RNA in situ) PMID:18664504
- Ednrb: (TS27, RT-PCR) PMID:10194519
- Lrpap1: (TS27, northern) PMID:7514554
- Ush1g: (TS27, RT-PCR) PMID:12588793
- Scarb1: (TS28, RT-PCR) PMID:33927296
- Vax2: (TS28, RT-PCR) PMID:11830579
- Tyr: (TS27, RNA in situ) PMID:1280558
- Vcan: (TS28, RT-PCR) PMID:40096611
- Plagl2: (TS27, RT-PCR) PMID:17983586
- Snord116: (TS28, RT-PCR) PMID:11007541
- Cd36 (CD36 molecule): (TS28, RT-PCR) PMID:33927296
- Psmc2: (TS28, northern) PMID:9107682
- Nfat5: (TS27, RNase protection) PMID:11934689
- Dkk2: (TS27, RT-PCR) PMID:10495270
- Tnni2: (TS27, northern) PMID:7720708
- Gje1: (TS27, RT-PCR) PMID:18849090
- Ednra: (TS27, RT-PCR) PMID:10194519
- Fadd: (TS27, northern) PMID:9506948
- Ifna7 (interferon alpha 7): (TS27, RT-PCR) PMID:7925651; (TS27, northern) PMID:7925651
- Dkk3: (TS27, RT-PCR) PMID:10495270
- Npnt: (TS27, northern) PMID:11546798
- Tdo2: (TS28, RT-PCR) PMID:27904043
- Abcg1: (TS27, northern) PMID:8703120
- Sparcl1: (TS28, northern) PMID:9732554
- Myf6: (TS27, northern) PMID:7720708
- Cyp2r1: (TS28, RT-PCR) PMID:27904043
- Cst6: (TS28, RT-PCR) PMID:12393798
- Frat1: (TS27, northern) PMID:9034327
- Cyp26a1: (TS28, RT-PCR) PMID:27904043
- Supv3l1 (suppressor of var1, 3-like 1 (S. cerevisiae)): (TS27, knock-in reporter) PMID:19937380; (TS28, knock-in reporter) PMID:19937380
- Cthrc1: (TS28, RT-PCR) PMID:40096611
- Runx2: (TS28, RT-PCR) PMID:11230154; (TS27, RT-PCR) PMID:11230154
- G6pc1: (TS28, RT-PCR) PMID:27904043
- Sp4: (TS28, northern) PMID:11007485
- Cemip2: (TS27, northern) PMID:10767548
- Trim2: (TS28, northern) PMID:18687884
- Tmod3: (TS28, northern) PMID:10662549
- Ubr3: (TS28, northern) PMID:10805755
- Bmp6: (TS27, northern) PMID:1715687
- Sftpa1: (TS28, RT-PCR) PMID:33927296
- Ezh2 (enhancer of zeste 2 polycomb repressive complex 2 subunit): (TS28, northern) PMID:8861097; (TS27, northern) PMID:8861097
- Skp1: (TS27, northern) PMID:9021147
- Stab2: (TS27, northern) PMID:15907457
- Gsc: (TS27, RT-PCR) PMID:9598346
- Ube2q1: (TS28, northern) PMID:23108111
- Gdap7: (TS28, northern) PMID:10217254
- Eif5a: (TS27, RT-PCR) PMID:20458750; (TS27, western) PMID:20458750
- Myog (myogenin): (TS27, northern) PMID:7720708
- Myh3: (TS27, northern) PMID:7720708
- Stx19: (TS28, northern) PMID:16420529
- Hira: (TS28, northern) PMID:8611624
- Inhbe: (TS28, RNase protection) PMID:10913194
- Adh5: (TS28, RNA in situ) PMID:8892527
- Ehd3: (TS27, western) PMID:26884322
- Msr1: (TS28, RT-PCR) PMID:33927296
- Man1a: (TS27, RNA in situ) PMID:17121831; (TS28, RNA in situ) PMID:17121831
- Aplnr: (TS28, RT-PCR) PMID:18200044; (TS28, RT-PCR) PMID:40096611
- Smyd4: (TS28, northern) PMID:10217254
- Ybx2: (TS27, western) PMID:16954378
- Sebox: (TS27, northern) PMID:10922053
- Igf2: (TS27, northern) PMID:10875929
- Cbx8 (chromobox 8): (TS28, northern) PMID:10721694
- Mir125a: (TS27, northern) PMID:16247770
- Klf6: (TS28, northern) PMID:11472850
- Tspyl1: (TS28, RT-PCR) PMID:9730615
- Tgfb1: (TS27, northern) PMID:2015789
- Ophn1: (TS27, RT-PCR) PMID:12932438
- Bgn: (TS27, northern) PMID:8595907
- Dlk1: (TS28, RT-PCR) PMID:11168589
- Lox: (TS28, RT-PCR) PMID:40096611
- Gjb1: (TS27, nuclease S1) PMID:2060697
- Phlda3: (TS28, RNA in situ) PMID:10594239; (TS28, RT-PCR) PMID:10594239
- Mtmr7: (TS28, RT-PCR) PMID:19621438
- Ehd2 (EH-domain containing 2): (TS27, western) PMID:26884322
- Acp2: (TS28, RNA in situ) PMID:1506664
- Vangl1: (TS28, RT-PCR) PMID:18296642
- Cox4i1: (TS27, northern) PMID:9559644
- Ucp2: (TS27, northern) PMID:9559644
- Abcc6: (TS27, RNase protection) PMID:15900406
- Ehd1: (TS27, western) PMID:26884322
- Mbl2: (TS28, RT-PCR) PMID:33927296
- Mras (muscle and microspikes RAS): (TS28, western) PMID:16980617
- Per2: (TS27, RT-PCR) PMID:20352049
- Tor1a: (TS28, northern) PMID:16364897
- Mmp24: (TS28, northern) PMID:10085137
- Abhd2: (TS28, RT-PCR) PMID:15721306
- Atp1b3: (TS27, RT-PCR) PMID:14656723
- Ybx3: (TS27, western) PMID:16954378
- Zfp185: (TS27, RT-PCR) PMID:8828036; (TS27, northern) PMID:8828036
- Dux: (TS28, RT-PCR) PMID:17668377
- Fras1: (TS27, RT-PCR) PMID:17462874
- Htatsf1: (TS27, RNA in situ) PMID:16033648
- Rbbp4: (TS27, western) PMID:12032080
- Suv39h1: (TS27, northern) PMID:11094092; (TS28, northern) PMID:11094092
- Adnp: (TS27, northern) PMID:12888219
- Med13: (TS27, northern) PMID:12093747
- Gdap9: (TS28, northern) PMID:10217254
- Atp1b2: (TS27, RT-PCR) PMID:14656723
- Adm: (TS28, RT-PCR) PMID:24123312
- Mirlet7c-2: (TS27, northern) PMID:16247770
- Tnfaip6: (TS28, RT-PCR) PMID:40096611
- Dkc1 (dyskeratosis congenita 1, dyskerin): (TS27, RNA in situ) PMID:10903840
- B2m: (TS28, RNase protection) PMID:10913194
- Edn1: (TS27, RT-PCR) PMID:8152482; (TS27, RT-PCR) PMID:10194519
- Lrrk2: (TS27, RT-PCR) PMID:23675505
- Zfp275: (TS27, RT-PCR) PMID:8828036
- Kremen2: (TS27, RT-PCR) PMID:12421700
- Mbl1 (mannose-binding lectin (protein A) 1): (TS28, RT-PCR) PMID:33927296
- Cyp2e1: (TS28, western) PMID:21352494
- Atp2c1: (TS28, RT-PCR) PMID:17597066
- Fgfr3: (TS27, RNase protection) PMID:8432397
- Mmp14: (TS27, northern) PMID:8743942
- Timp2: (TS27, northern) PMID:8743942
- Zfp423: (TS28, northern) PMID:17151198
- Serpine1: (TS28, RT-PCR) PMID:40096611
- Pno1: (TS27, RNA in situ) PMID:23029399
- Dach1: (TS27, northern) PMID:10502109
- Man1c1: (TS28, RNA in situ) PMID:17121831; (TS27, RNA in situ) PMID:17121831
- Myf5: (TS27, northern) PMID:7720708
- S100a9: (TS27, RT-PCR) PMID:15069704
- Gjb2: (TS27, nuclease S1) PMID:2060697
- Cd44: (TS28, RT-PCR) PMID:33927296
- Tgfbi: (TS27, northern) PMID:15907457
- Med1: (TS27, northern) PMID:12093747
- Edn3: (TS27, RT-PCR) PMID:10194519
- Mmp21: (TS27, RT-PCR) PMID:14691307
- Igf2os (insulin-like growth factor 2, opposite strand): (TS27, northern) PMID:8398118
- Sema3a: (TS28, knock-in reporter) PMID:9331345
- Pon1: (TS28, RT-PCR) PMID:12840045
- Xlr5c: (TS27, RT-PCR) PMID:8828036
- Plp1: (TS28, RNA in situ) PMID:9373029; (TS27, RNA in situ) PMID:9373029
- Inpp5a: (TS27, RT-PCR) PMID:26051944
- Hint2: (TS28, RT-PCR) PMID:12748294
- Lama4: (TS28, RT-PCR) PMID:40096611
- H19: (TS27, northern) PMID:10875929
- Dleu2: (TS28, RT-PCR) PMID:11161783
- Plagl1: (TS28, RT-PCR) PMID:10936046

Structure: mouse
Identifier: EMAPA:25765
Parent terms: is a Anatomical structure
Child terms with annotated genes: embryo (15723); extraembryonic component (2118); organ system (15380); body fluid or substance (59); tissue (8631); organ (14810); body region (13315); early embryo (893); germ layer (9834); umbilical or vitelline vessel (133); cavity or lining (947); conceptus (15810); extracellular matrix (84)
